GO term: glutathione import into mitochondrion
Species: Sus scrofa
Database: Gene Ontology annotations
Description: The process in which glutathione is transported from the cytosol into the mitochondrial matrix.
Identifier: GO:0160007
Parent terms: is a glutathione transmembrane transport
Aspect: biological process
Evidence codes: IEA electronic annotation

Genes annotated directly (1):
- SLC25A39 (solute carrier family 25 member 39): involved in, IEA
